Organism: Homo sapiens
Source: Enrichr library DisGeNET
Set type: genes associated with a disease
Resource: https://www.disgenet.org

Genes (26):
MMP10, FAS, EGR1, TP53, MIR200C, AKT1, MYC, RIMS2, MCL1, ATM, MALT1, BMI1, BCL2, PMS2, NOTCH1, CD80, DCLRE1C, TACC3, MGMT, GATA3, CD86, RPL22, MRC1, SKP2, MMP9,
ABL1

Gene list: Thymic Lymphoma
